Cell type: Basophil, Kidney
Species: Homo sapiens
Database: CellMarker 2.0
Cell Ontology: CL:0000767
Papers: Multiplexed droplet single-cell sequencing (Mux-Seq) of normal and transplant kidney. American journal of transplantation : official journal of the American Society of 2021 (PMID 34687145) | How Many Cell Types Are in the Kidney and What Do They Do. Annual review of physiology 2021 (PMID 34843404)
Tissue: Kidney
Condition: normal

Marker genes (12):
- FCER1A (Fc epsilon receptor Ia): review (PMID 34843404)
- IFITM1 (interferon induced transmembrane protein 1): review (PMID 34843404)
- Mcmpt8: review (PMID 34843404)
- CPA3 (carboxypeptidase A3): experiment (PMID 34687145)
- HDC (histidine decarboxylase): review (PMID 34843404)
- SLC18A2 (solute carrier family 18 member A2): experiment (PMID 34687145)
- IL6 (interleukin 6): review (PMID 34843404)
- Cd200r3: review (PMID 34843404)
- CSRP3 (cysteine and glycine rich protein 3): review (PMID 34843404)
- IL4 (interleukin 4): review (PMID 34843404)
- CYP11A1 (cytochrome P450 family 11 subfamily A member 1): review (PMID 34843404)
- MS4A2 (membrane spanning 4-domains A2): review (PMID 34843404)
